# regulation of pH

Organism: Candida tropicalis MYA-3404
Source: Gene Ontology annotations
Aspect: biological process
Evidence codes: IEA electronic annotation

Any process involved in the maintenance of an internal equilibrium of hydrogen ions, thereby modulating the internal pH, within an organism or cell.

Genes annotated directly (1):
- NHX1 (bifunctional K:H/Na:H antiporter): acts upstream of or within, IEA

Further genes annotated to more specific terms (10):
- CTRG_05438 (uncharacterized protein)
- CUP5 (H(+)-transporting V0 sector ATPase subunit c)
- DFG16 (Dfg16p)
- FAB1 (1-phosphatidylinositol-3-phosphate 5-kinase)
- PEP12 (SNAP receptor)
- TFP1 (H(+)-transporting V1 sector ATPase subunit A)
- VMA2 (H(+)-transporting V1 sector ATPase subunit B)
- VMA7 (H(+)-transporting V1 sector ATPase subunit F)
- VPH1 (H(+)-transporting V0 sector ATPase subunit a)
- VPH2 (Vph2p)

Identifier: GO:0006885
Synonyms: hydrogen ion homeostasis
Parent terms: is a monoatomic cation homeostasis; is a biological regulation
Child terms with annotated genes: regulation of intracellular pH (10)
